pteridine-containing compound metabolic process
Aspergillus nidulans FGSC A4, Gene Ontology annotations

The chemical reactions and pathways involving any compound containing pteridine (pyrazino(2,3-dipyrimidine)), e.g. pteroic acid, xanthopterin and folic acid.

Identifier: GO:0042558
Synonyms: pteridine and derivative metabolic process; pteridine and derivative metabolism; pteridine-containing compound metabolism
Parent terms: is a metabolic process
Child terms with annotated genes: folic acid-containing compound metabolic process (14); pteridine-containing compound biosynthetic process (13); tetrahydrobiopterin metabolic process (2)
Aspect: biological process
Evidence codes: IEA electronic annotation

Genes annotated directly (1):
- ANIA_06032 (trifunctional dihydropteroate synthetase/dihydrohydroxymethylpterin pyrophosphokinase/dihydroneopterin aldolase FOL1): involved in, IEA

Further genes annotated to more specific terms (14):
- ANIA_03840 (tetrahydrofolate synthase)
- ANIA_04384 (dihydrofolate synthase)
- ANIA_03058 (glycine hydroxymethyltransferase SHM2)
- ANIA_00495 (formyltetrahydrofolate deformylase)
- ANIA_01524 (methylenetetrahydrofolate dehydrogenase (NAD(+)))
- pabaA
- ANIA_04979 (protein folA)
- ANIA_06276 (4a-hydroxytetrahydrobiopterin dehydratase)
- ANIA_08188 (GTP cyclohydrolase I)
- ANIA_02998 (C-1-tetrahydrofolate synthase)
- ANIA_05883 (methylenetetrahydrofolate reductase (NAD(P)H) MET13)
- ANIA_10745 (serine hydroxymethyltransferase)
- ANIA_06108 (dihydrofolate reductase)
- ANIA_08215 (methylenetetrahydrofolate reductase (NAD(P)H) MET12)
